Organism: Homo sapiens
Source: Harmonizome dataset GeneSigDB Published Gene Signatures
Set type: PubMedID
Association: gene-PubMedID associations by PubMedID of publication reporting gene signature
Measurement: association by data aggregation

Genes (223):
ABCA1, ADAMTS6, ADCY1, ADK, AKAP7, AMIGO1, ARHGAP21, ATG2B, ATP6V1G1, AZIN2, B4GALNT3, BASP1, BCL2L1, BCL2L2, BEX1, BMP2, BTN2A2, C18orf54, C1QTNF3, CA2, CACNA1A, CACUL1, CASZ1, CBX3, CCND1,
CCSER2, CD74, CFLAR, CHPF, CHRNA1, COBLL1, COL9A3, COMMD1, COQ8A, CPXM1, CREBZF, CSTF3, CUEDC1, CYP2E1, DDAH2, DHCR7, DNHD1, DUSP3, EBP, ECD, EEF2K, EIF4E3, ENKUR, EPHA4, ERBB2,
EXOC4, EXOC6B, FAM13A, FAM167A, FBXO6, FCGR2C, FDFT1, FGFR3, FKBP9P1, FTH1, FUCA1, FZD6, GABBR1, GALNT16, GANC, GIMAP1, GIMAP2, GLTP, GNG12, GPN2, GPNMB, H19, H2AJ, HAPLN3, HAUS1,
HBEGF, HIF1AN, HLA-DMA, HLA-DMB, HLA-DPA1, HLA-DQA1, HLA-DQA2, HLA-DQB1, HLA-DRA, HLA-DRB1, HNMT, HNRNPU, HS3ST3B1, HSD17B14, HSD17B8, IFIT5, IGF2, IGFBP3, INPP1, KHK, KIAA0040, KIAA0930, KICS2, KIF21A, KLF7,
LACTB, LAMP5, LAPTM4B, LAPTM5, LNX1, LPIN1, LRCH2, LRCH3, LYRM1, MALAT1, MAPRE3, MARCHF2, MATN2, ME2, MESP1, MFAP4, MGLL, MID1, MORN4, MTRF1L, MYO5C, NAIP, NAV1, NDST1, NEDD4L,
NELL2, NFKBIZ, NPNT, NRARP, NRG2, NRGN, NRIP3, NXPE3, OBSL1, OXR1, PALS2, PASK, PAXBP1, PEX11G, PEX13, PGGHG, PHC1, PIGZ, PIK3C2A, PKIB, PLEKHO2, PLPP7, PLTP, PON2, PPP1R17,
PROM1, PTPN1, PTRH1, RABEP1, RALGAPA2, RDH10, RDH13, RIOX2, RLBP1, RNF112, RNF19A, RTTN, SALL3, SAYSD1, SCAF4, SEMA4F, SERPINF1, SERPING1, SIAH1, SIX1, SLC11A2, SLC26A7, SLC37A4, SLC4A4, SLC4A7,
SLCO4A1, SLITRK1, SMIM29, SNTB1, SNX21, SOCS6, SOS2, SPA17, STOML1, STS, SUPT3H, SV2C, SYNE3, SYNJ2, SYS1, TAF8, TAGLN, TAMALIN, TCEAL7, TEAD4, TIMP2, TLE1, TLE3, TRNP1, UBE2Q1,
USP36, VAMP4, WWC1, YWHAB, ZBTB10, ZC2HC1A, ZFHX4, ZFYVE16, ZGPAT, ZNF117, ZNF224, ZNF232, ZNF320, ZNF516, ZNF532, ZNF616, ZNF665, ZNF703, ZNF717, ZNF738, ZNF765, ZNF83, ZYX

Gene set: 17483311-SuppTable2
Study: PMID:17483311
Link: http://genesigdb.org/genesigdb/signaturedetail.jsp?signatureId=17483311-SuppTable2
